Organism: Schizosaccharomyces pombe
Source: PomBase single-locus phenotype annotations

Genes whose perturbation gives this phenotype (1):
- klf1 (DNA-binding transcription factor, zf-fungal binuclear cluster type Klf1): klf1delta (deletion, Substance quantification) PMID:24167631

Phenotype: increased S-adenosyl-L-methionine level during G0
A cell phenotype in which the amount of S-adenosyl-L-methionine measured in a cell is higher than normal when the cell is in G0 phase.
Identifier: FYPO:0002953
Synonyms: increased S-adenosyl-L-methionine level during cell quiescence; increased S-adenosyl-L-methionine level during quiescence; increased S-adenosylmethionine level during G0; increased SAM level during G0
Parent terms: is a increased level of substance in cell during G0
